Organism: Xenopus tropicalis
Source: Gene Ontology annotations
Aspect: biological process
Evidence codes: IEA electronic annotation; ISS sequence or structural similarity

Genes annotated directly (2):
- piwil2 (piwi-like RNA-mediated gene silencing 2): acts upstream of positive effect, ISS
- setdb1 (SET domain bifurcated 1): acts upstream of or within, IEA

Further genes annotated to more specific terms (1):
tdrd5

GO term: transposable element silencing by heterochromatin formation
A transposable element silencing mechanism involving heterochromatin assembly. Heterochromatin is a chromatin conformation that is refractory to transcription.
Identifier: GO:0141005
Parent terms: is a transposable element silencing; is a constitutive heterochromatin formation
Child terms with annotated genes: transposable element silencing by piRNA-mediated DNA methylation (2)
